Gene set: aspartate family amino acid biosynthetic process (GO:0009067)
Species: Saccharomyces cerevisiae
Database: YeastEnrichr library GO Biological Process 2018
Set type: genes annotated to a Gene Ontology biological process

Genes (17):
- AAT2 (aspartate transaminase AAT2)
- ASN1 (asparagine synthase (glutamine-hydrolyzing) 1)
- ASN2 (asparagine synthase (glutamine-hydrolyzing) 2)
- HOM2 (aspartate-semialdehyde dehydrogenase)
- HOM3 (aspartate kinase)
- HOM6 (homoserine dehydrogenase)
- LYS1 (saccharopine dehydrogenase (NAD+, L-lysine-forming))
- LYS12 (homoisocitrate dehydrogenase)
- MET12 (methylenetetrahydrofolate reductase (NAD(P)H) MET12)
- MET13 (methylenetetrahydrofolate reductase (NAD(P)H) MET13)
- MET2 (homoserine O-acetyltransferase)
- MET22 (3'(2'),5'-bisphosphate nucleotidase)
- MET6 (5-methyltetrahydropteroyltriglutamate-homocysteine S-methyltransferase)
- STR3 (cystathionine beta-lyase STR3)
- THR1 (homoserine kinase)
- THR4 (threonine synthase THR4)
- YML096W (putative asparagine synthase)
